GO term: transmembrane receptor protein tyrosine kinase activity
Species: Homo sapiens
Database: Gene Ontology annotations
Description: Combining with a signal and transmitting the signal from one side of the membrane to the other to initiate a change in cell activity by catalysis of the reaction: ATP + a protein-L-tyrosine = ADP + a protein-L-tyrosine phosphate.
Identifier: GO:0004714
Parent terms: is a protein tyrosine kinase activity; is a transmembrane receptor protein kinase activity
Child terms with annotated genes: ephrin receptor activity (18); epidermal growth factor receptor activity (3); fibroblast growth factor receptor activity (5); hepatocyte growth factor receptor activity (1); insulin receptor activity (3); insulin-like growth factor receptor activity (2); macrophage colony-stimulating factor receptor activity (2); platelet-derived growth factor receptor activity (3); stem cell factor receptor activity (1); vascular endothelial growth factor receptor activity (7); placental growth factor receptor activity (1); protein tyrosine kinase collagen receptor activity (2); brain-derived neurotrophic factor receptor activity (1)
Aspect: molecular function
Evidence codes: IBA biological aspect of ancestor; IDA direct assay; IEA electronic annotation; IMP mutant phenotype; NAS non-traceable author statement; TAS traceable author statement

Genes annotated directly (24):
- ALK (ALK receptor tyrosine kinase): enables, TAS PMID:19459784; IDA (part of cell surface receptor protein tyrosine kinase signaling pathway) PMID:30061385; IDA (part of cell surface receptor protein tyrosine kinase signaling pathway; occurs in plasma membrane) PMID:34646012; IDA PMID:9174053; 2 more
- AXL (AXL receptor tyrosine kinase): enables, TAS PMID:1656220; IEA; IBA
- DDR1 (discoidin domain receptor tyrosine kinase 1): enables, TAS PMID:9659899; IEA
- DDR2 (discoidin domain receptor tyrosine kinase 2): enables, IDA PMID:20004161; TAS PMID:9659899; IEA
- EGFR (epidermal growth factor receptor): enables, TAS; IEA; IBA
- EPHB4 (EPH receptor B4): enables, IDA PMID:34431498; IEA; IBA
- ERBB2 (erb-b2 receptor tyrosine kinase 2): enables, IDA PMID:7514177; IEA; IBA
- ERBB4 (erb-b2 receptor tyrosine kinase 4): enables, IDA PMID:18334220; TAS PMID:8383326; IEA; IBA
- FLT1 (fms related receptor tyrosine kinase 1): enables, TAS PMID:8248162; IEA
- FLT3 (fms related receptor tyrosine kinase 3): enables, TAS PMID:19549778; IEA; IBA
- FLT4 (fms related receptor tyrosine kinase 4): enables, IMP PMID:7898938; TAS PMID:8386825; IEA
- INSRR (insulin receptor related receptor): enables, NAS PMID:10226785; IDA PMID:21641549; IEA
- KDR (kinase insert domain receptor): enables, TAS PMID:1417831; IEA
- KIT (KIT proto-oncogene, receptor tyrosine kinase): enables, IDA PMID:21640708; IEA; IBA
- LTK (leukocyte receptor tyrosine kinase): enables, IDA (part of cell surface receptor protein tyrosine kinase signaling pathway) PMID:30061385; TAS PMID:7685902; IEA; IBA
- MERTK (MER proto-oncogene, tyrosine kinase): enables, TAS PMID:8086340; IEA; IBA
- NTRK1 (neurotrophic receptor tyrosine kinase 1): enables, IMP PMID:1281417; IDA PMID:15488758; IDA PMID:27655914; IEA; 1 more
- PDGFRA (platelet derived growth factor receptor alpha): enables, IDA (has input PDGFRA) PMID:1646396; IEA
- RET (ret proto-oncogene): enables, IDA (has input RET) PMID:24560924; IDA PMID:28846099; IDA (part of glial cell-derived neurotrophic factor receptor signaling pathway) PMID:31535977; TAS; 2 more
- ROR1 (ROR family WNT receptor 1): enables, TAS PMID:8875995
- ROR2 (ROR family WNT receptor 2): enables, TAS PMID:1334494; IEA; IBA
- TEK (TEK receptor tyrosine kinase): enables, IDA (has input TEK) PMID:11513602; TAS PMID:8382358; IEA; IBA
- TIE1 (tyrosine kinase with immunoglobulin like and EGF like domains 1): enables, TAS PMID:1312667; IEA; IBA
- TYRO3 (TYRO3 protein tyrosine kinase): enables, NAS PMID:7511603; IEA; IBA

Genes annotated directly: enables, IEA; IBA (6):
- EPHA2 (EPH receptor A2)
- ROS1 (ROS proto-oncogene 1, receptor tyrosine kinase)
- EPHA1 (EPH receptor A1)
- NTRK3 (neurotrophic receptor tyrosine kinase 3)
- MUSK (muscle associated receptor tyrosine kinase)
- MST1R (macrophage stimulating 1 receptor)

Genes annotated directly: enables, IEA (19):
- INSR (insulin receptor)
- FGFR4 (fibroblast growth factor receptor 4)
- MET (MET proto-oncogene, receptor tyrosine kinase)
- EPHB2 (EPH receptor B2)
- PDGFRB (platelet derived growth factor receptor beta)
- EPHA6 (EPH receptor A6)
- FGFR3 (fibroblast growth factor receptor 3)
- IGF1R (insulin like growth factor 1 receptor)
- EPHB3 (EPH receptor B3)
- NTRK2 (neurotrophic receptor tyrosine kinase 2)
- FGFR2 (fibroblast growth factor receptor 2)
- CSF1R (colony stimulating factor 1 receptor)
- EPHB1 (EPH receptor B1)
- EPHA4 (EPH receptor A4)
- FGFR1 (fibroblast growth factor receptor 1)
- EPHA8 (EPH receptor A8)
- EPHA5 (EPH receptor A5)
- EPHA3 (EPH receptor A3)
- EPHA7 (EPH receptor A7)

Shown not to apply (2):
- ROR1 : enables, IBA
- RYK (receptor like tyrosine kinase): enables, IBA

Complexes and other annotated entities (10):
- Interleukin-6 sIL6R-sIL6ST buffering receptor-ligand complex: enables, NAS PMID:30279168
- Interleukin-13 receptor-ligand alpha 1 complex: enables, IDA PMID:26554818
- Macrophage colony-stimulating factor-1 receptor-ligand complex: enables, NAS PMID:22153499
- Interleukin-6 sIL6R-mIL6ST receptor-ligand trans-signalling complex: enables, NAS PMID:36930708
- Interleukin-4 receptor-ligand type-2 complex: enables, NAS PMID:18243101
- Interleukin-6-mIL6R-mIL6ST receptor-ligand classical signalling complex: enables, NAS PMID:36930708
- Interleukin-4 receptor-ligand type-1 complex: enables, NAS PMID:18243101
- Membrane bound interleukin-6 mIL6R receptor-ligand cluster-signalling complex: enables, NAS PMID:36930708
- Granulocyte-macrophage colony-stimulating factor-receptor complex: enables, IDA PMID:18692472
- Interleukin-2 receptor-ligand complex: enables, NAS PMID:22446627

Further genes annotated to more specific terms (11):
NRP2, EFNA4, CRIM1, EFNB3, FGFRL1, NRP1, PDGFRL, EFNA3, EPHA10, EPHB6, EFEMP1
